GO term: L-amino acid transmembrane transporter activity
Species: Rattus norvegicus
Database: Gene Ontology annotations
Description: Enables the transfer of an L-amino acid from one side of a membrane to the other. L-amino acids are the L-enantiomers of amino acids.
Identifier: GO:0015179
Parent terms: is a amino acid transmembrane transporter activity; is a carboxylic acid transmembrane transporter activity
Child terms with annotated genes: L-ornithine transmembrane transporter activity (6); L-histidine transmembrane transporter activity (5); L-tyrosine transmembrane transporter activity (1); L-valine transmembrane transporter activity (1); L-glutamate transmembrane transporter activity (16); L-alanine transmembrane transporter activity (9); L-asparagine transmembrane transporter activity (8); L-aspartate transmembrane transporter activity (10); L-cystine transmembrane transporter activity (3); L-glutamine transmembrane transporter activity (8); L-isoleucine transmembrane transporter activity (2); L-lysine transmembrane transporter activity (10); L-leucine transmembrane transporter activity (8); L-methionine transmembrane transporter activity (1); L-phenylalanine transmembrane transporter activity (2); L-proline transmembrane transporter activity (8); L-serine transmembrane transporter activity (6); L-threonine transmembrane transporter activity (1); L-tryptophan transmembrane transporter activity (3); L-cysteine transmembrane transporter activity (3); L-hydroxyproline transmembrane transporter activity (1); L-arginine transmembrane transporter activity (16); L-kynurenine transmembrane transporter activity (1); N(6),N(6),N(6)-trimethyl-L-lysine transmembrane transporter activity (1)
Aspect: molecular function
Evidence codes: IBA biological aspect of ancestor; IDA direct assay; IEA electronic annotation; ISO sequence orthology

Genes annotated directly (8):
- Nat3 (N-acetyltransferase 3): enables, IEA
- Slc1a5 (solute carrier family 1 member 5): enables, IEA
- Slc38a1 (solute carrier family 38, member 1): enables, IDA (has input L-cysteine; has input L-alanine; has input L-asparagine; has input L-serine; has input L-glutamine) PMID:12684517
- Slc3a1 (solute carrier family 3 member 1): enables, IEA; ISO
- Slc43a2 (solute carrier family 43 member 2): enables, IBA; ISO
- Slc7a13 (solute carrier family 7 member 13): enables, IBA; IEA; ISO
- Slc7a5 (solute carrier family 7 member 5): enables, IBA; IEA; ISO
- Slc7a8 (solute carrier family 7 member 8): enables, IBA; IEA; ISO

Genes annotated directly: enables, IBA (9):
- Slc38a10 (solute carrier family 38, member 10)
- Slc38a11 (solute carrier family 38, member 11)
- Slc38a4 (solute carrier family 38, member 4)
- Slc38a8 (solute carrier family 38, member 8)
- Slc38a9 (solute carrier family 38, member 9)
- Slc7a10 (solute carrier family 7 member 10)
- Slc7a12l1 (solute carrier family 7 (cationic amino acid transporter, y+ system), member 12 like 1)
- Slc7a15 (solute carrier family 7 (cationic amino acid transporter, y+ system), member 15)
- Slc7a7 (solute carrier family 7 member 7)

Genes annotated directly: enables, ISO (4):
Slc7a2, Slc43a1, Slc47a1, Slc22a2

Further genes annotated to more specific terms (51):
- Tmem44 (transmembrane protein 44)
- Slc38a5 (solute carrier family 38, member 5)
- Slc36a1 (solute carrier family 36 member 1)
- Slc13a3 (solute carrier family 13 member 3)
- Slc25a15 (solute carrier family 25 member 15)
- Slc7a9 (solute carrier family 7 member 9)
- Slc6a15 (solute carrier family 6 member 15)
- Slc7a1 (solute carrier family 7 member 1)
- Slc15a4 (solute carrier family 15 member 4)
- Slc17a7 (solute carrier family 17 member 7)
- Slc17a6 (solute carrier family 17 member 6)
- Slc6a14 (solute carrier family 6 member 14)
- Grik1 (glutamate ionotropic receptor kainate type subunit 1)
- Ctns (cystinosin, lysosomal cystine transporter)
- Sfxn3 (sideroflexin 3)
- Slc6a20b (solute carrier family 6 member 20b)
- Slc25a29 (solute carrier family 25 member 29)
- Slc25a12 (solute carrier family 25 member 12)
- Slc16a10 (solute carrier family 16 member 10)
- Slc38a3 (solute carrier family 38, member 3)
- Slc25a13 (solute carrier family 25 member 13)
- Slc7a3l1 (solute carrier family 7 member 3 like 1)
- Slc25a18 (solute carrier family 25 member 18)
- Slc1a7 (solute carrier family 1 member 7)
- Slc36a3 (solute carrier family 36, member 3)
- Slc66a1 (solute carrier family 66 member 1)
- Slc36a4 (solute carrier family 36 member 4)
- Slc3a2 (solute carrier family 3 member 2)
- Mfsd12 (major facilitator superfamily domain containing 12)
- Sfxn1 (sideroflexin 1)
- Slc25a45 (solute carrier family 25, member 45)
- Slc38a7 (solute carrier family 38, member 7)
- Slc38a6 (solute carrier family 38, member 6)
- Slc17a8 (solute carrier family 17 member 8)
- Slc7a11 (solute carrier family 7 member 11)
- Slc1a3 (solute carrier family 1 member 3)
- Slc1a1 (solute carrier family 1 member 1)
- Slc6a7 (solute carrier family 6 member 7)
- Slc7a6 (solute carrier family 7 member 6)
- Slc1a4 (solute carrier family 1 member 4)
- Slc38a2 (solute carrier family 38, member 2)
- Slc6a20a (solute carrier family 6 member 20a)
- Slc36a2 (solute carrier family 36 member 2)
- Slc7a3 (solute carrier family 7 member 3)
- Slc7a4 (solute carrier family 7, member 4)
- Slc1a6 (solute carrier family 1 member 6)
- Slc25a2 (solute carrier family 25 member 2)
- Ucp2 (uncoupling protein 2)
- Taf7 (TATA-box binding protein associated factor 7)
- Slc1a2 (solute carrier family 1 member 2)
- Slc25a22 (solute carrier family 25 member 22)
